Organism: Gallus gallus
Source: miEAA, miRBase Seed family mature

microRNAs (2):
gga-miR-6588-3p, gga-miR-6641-3p

microRNA set: UGCUGGG
